microRNA set: NONMMUG014499
Species: Mus musculus
Database: miEAA, NPInter mature

microRNAs (1):
- mmu-miR-365-3p
